# neuropeptide binding

Organism: Macaca mulatta
Source: Gene Ontology annotations
Aspect: molecular function
Evidence codes: IBA biological aspect of ancestor; IEA electronic annotation

Interacting selectively and non-covalently and stoichiometrically with neuropeptides, peptides with direct synaptic effects (peptide neurotransmitters) or indirect modulatory effects on the nervous system (peptide neuromodulators).

Genes annotated directly: enables, IBA (14):
- A0A5F8AGU4
- CMKLR2 (chemerin chemokine-like receptor 2)
- GPR149 (G protein-coupled receptor 149)
- MCHR1 (melanin concentrating hormone receptor 1)
- NPBWR1 (neuropeptides B and W receptor 1)
- OPRK1 (opioid receptor kappa 1)
- OPRL1 (opioid related nociceptin receptor 1)
- OPRM1 (opioid receptor mu 1)
- PTGDR2 (prostaglandin D2 receptor 2)
- SSTR1 (somatostatin receptor 1)
- SSTR2 (somatostatin receptor 2)
- SSTR3 (somatostatin receptor 3)
- SSTR4 (somatostatin receptor 4)
- SSTR5 (somatostatin receptor 5)

Genes annotated directly: enables, IEA (5):
- SORL1 (sortilin related receptor 1)
- GPR37 (G protein-coupled receptor 37)
- MC4R (melanocortin 4 receptor)
- MC3R (melanocortin 3 receptor)
- GPR171 (G protein-coupled receptor 171)

Further genes annotated to more specific terms (2):
- NMUR1 (neuromedin U receptor 1)
- NMUR2 (neuromedin U receptor 2)

Identifier: GO:0042923
Parent terms: is a peptide binding
Child terms with annotated genes: neuromedin U binding (2)
